Organism: Mus musculus
Source: Enrichr library ESCAPE
Set type: gene sets from embryonic stem cell studies: binding targets, perturbation responses, interactions and screen hits
Resource: http://www.maayanlab.net/ESCAPE/

Up-regulated or higher (165):
Eif1ad10, Enox1, Acsbg3, Bcl11a, Dpp4, LOC672215, Glipr1, Trps1, Hsd17b14, Lgals3, LOC100044341, Ttn, Nxf3, Bbs2, Bnc2, Sox1, Zfp988, Cmklr1, Zfp141, Ccno, Eif1ad12, Irak3, Zfp534, Plekha4, Tet2,
Stk31, Tcstv3, Akr1b8, Ndufb11b, Tex14, Zscan4a, Fzd5, Fcgr2b, Mcf2, Inhbb, Kat2b, Lrrc2, BC032203, Soat2, 1700019A02Rik, Ppm1j, Prkca, Socs2, LOC640794, Capn3, Vegfc, 2500002B13Rik, Uba1y, 4930526L06Rik, Mtcl3,
Efhd1, Myo1g, Notum, Zfp985, Mybl2, Pitpnc1, Eif1ad7, Cd68, LOC100045958, Lgals6, LOC100040390, Gm2381, Zscan4c, Elobl, Usp17la, Wt1, Pura, Fgf15, Eif1a, Six1, Zscan4-ps2, Tnfsf12, Manba, Tnfsfm13, Xlr4c,
Gli2, Slc5a11, Zscan4f, Ntn1, Klhl10, Epop, Myo1f, Cubn, Nr0b1, Eif1ad8, Ceacam2, Cyp11a1, LOC100044049, LOC100046802, Alyreffm10, Star, GM6804, Jam2, Zfp850, Psma8, LOC639910, Calca, Epas1, Cphx1, Pou4f2,
LOC675573, Zfp229, Prcd, Eif1ad3, Hormad1, Catsperz, Zfp986, Foxd3, Eif1ad18, Gm15529, Styxl2, Rlbp1, Fez1, Mindy1, Slc4a5, Rpl39l, BC061212, 4930566F21Rik, 1700097N02Rik, Zfp819, Mymx, Eif1ad15, Dapp1, Cdyl2, Gm2098,
Spic, Spn, Hsf2bp, Gbx2, Nfib, Sgk2, Six4, Eif1ad6, Rnf125, Tmem40, Gm3609, Xlr4a, Gpa33, Zfp976, Srgn, Xlr4b, Zp3, Adhfe1, D1Pas1, Eif1ad11, Ak7, Cisd3, LOC100038935, BB287469, Ino80,
Gtsf1l, Zfp992, Znf41-ps, Xlr4e-ps, Tnfsf13, Csad, Pipox, Exoc3l, Igsf23, Ceacam1, Ash2l, Edn2, Rigi, LOC641136, Aass

Down-regulated or lower (338):
9130008F23Rik, 9330118A15Rik, Abtb2, Acta2, Adam8, Adgrl2, Afap1, Afap1l2, Agpat3, Ahnak, Amotl1, Amotl2, Ank2, Ank3, Anxa2, Anxa3, Anxa5, Ap1m2, App, Arfgef3, Arl4c, Atrnl1, AU015836, Bach1, Bach2,
Baz1a, Bbx, Bcl2l11, Bhlhe40, Bmal2, Bmp8b, Ca4, Ca8, Calcr, Cald1, Calml4, Card10, Cav2, Ccn1, Cdcp1, Cdk14, Cdk6, Celf2, Chst11, Cited1, Clcn5, Cldn4, Cldn6, Cldn7, Clic6,
Clu, Cnn1, Cnn2, Cobll1, Colec12, Cpe, Crb3, Cryab, Crym, Csrp1, Cxcl12, Cxcl16, Cyfip2, Cysltr1, Dcaf12l1, Ddah1, Diaph2, Dner, Dock11, Dppa3, Dsc2, Dsg2, Dsp, Dusp1, Dusp16,
Efemp1, Efna5, Egfr, Eif4e3, ENSMUSG00000068790, Epb41l3, Epb41l5, Epha1, Etfrf1, Ets1, F5, Fam107b, Fam13c, Farp1, Fgf13, Fgf5, Fgf8, Fgfbp1, Fhl1, Flnb, Fndc3c1, Fos, Fosl2, Frem2, Frmd4b,
Fst, Fuca2, Gabarapl1, Gadd45b, Galnt3, Galr2, Gatm, Gbp2, Gbp2b, Gbp3, Gbp6, Gch1, Ghr, Glipr2, Gm10128, Gm13597, Gm3194, Gm3558, Gm5279, Gm7850, Gm8108, Gm8206, Gng12, Gpat3, Gpr137b,
Gpr137b-ps, Gpx8, Grb10, Greb1, Greb1l, Grik3, Grip1, Gsn, Gstk1, Gulp1, Gyg1, H2-Q7, H2-T13, Hdgfl3, Hipk2, Hmgn3, Hs6st2, Hspb8, Htra1, Ift122, Igf2, Igfbp3, Il33, Irs1, Irs2,
Itga3, Itga8, Jakmip2, Kctd12b, Kdf1, Klf6, Klhl4, Klhl5, Krt18, Krt19, Krt7, Krt8, Lamc2, Ldhb, Lgals1, Lgals7, LHFP, Lhfpl2, LOC100036568, LOC100041151, LOC100044162, LOC100044979, LOC100045413, LOC100046434, LOC100048050,
LOC100048247, LOC632433, LOC634417, LOC640441, LOC671957, LOC676436, LOC676792, Lpar6, Lpcat3, Lpgat1, Lpp, Lratd2, Lrrn1, Magea9, Magec2, Magohb, Mal, Mal2, Malat1, Mapk4, Mark1, Marveld2, Mbnl2, Med12l, Met,
Mfsd6, Mgst1, Moxd1, Ms4a4d, Myh9, Myl9, Nefl, Nefm, Nipal4, Nox4, Nrk, Nt5e, Nuak1, Pam, Parm1, Parva, Patj, Pcgf5, Pdlim2, Pdlim4, Pdzrn3, Perp, Pgap4, Phf20l1, Phldb2,
Pkdcc, Plagl1, Plekhg2, Plet1, Plin2, Plxdc2, Ppm1h, Prickle1, Prkd1, Prom1, Prss23, Prtg, Psmb8, Ptgs2, Ptpn13, Ptpn14, Pxdn, Pygl, Rabgap1l, Rassf8, Rbms1, Rbmx, Rbp1, Reep3, Rerg,
Retreg1, Rgcc, Rgs17, Rhox5, Rhox6, Rhox9, Rnf128, Rnf157, Rnf217, Rpl13, Rspo3, S100a11, S100a4, S100a6, Sbsn, Sel1l3, Sema3c, Sema3e, Septin4, Serinc5, Serpinb9, Serpinh1, Sertad4, Setd7, Sfmbt2,
Sfn, Sp5, She, Slc16a2, Slc25a24, Slc2a3, Slc30a2, Slc35f1, Slc39a8, Slc40a1, Slc5a3, Slc5a5, Smarca2, Soat1, Sox11, Specc1, Spire1, Sprr2a1, St14, St6gal2, St8sia1, Stard8, Stbd1, Stmn4, Stxbp6,
Synpo2l, T, Tacstd2, Tagln, Tanc2, Tax1bp3, Tbx20, Tcaf1, Tcp11x2, Tent5a, Tes, Tfap2c, Tgfb2, Thbs1, Tm6sf1, Tmcc3, Tox3, Tpbg, Tpm1, Tshz1, Tspan7, Tubb6, Ube2h, Unc45b, Usp25,
Vav3, Vgll3, Vopp1, Vwa5a, Wfdc2, Wls, Wnt4, Wnt8a, Zc3hav1, Zdhhc2, Zfp386, Zfp758, Zfp946

Gene list: PANCT1-22327834
Study: PMID:22327834
